Phenotype: misoriented septum during vegetative growth
Species: Schizosaccharomyces pombe
Database: PomBase single-locus phenotype annotations
Description: A septation phenotype observed in the vegetative growth phase of the life cycle in which a cell forms a septum that is not perpendicular to the long axis of the cell.
Identifier: FYPO:0001390
Synonyms: abnormal septum orientation during vegetative growth; tilted septum during vegetative growth
Parent terms: is a abnormal septum during vegetative growth
Child terms with annotated genes: binucleate monoseptate cell, with angled septum (2); mislocalized, misoriented septum (10)

Genes whose perturbation gives this phenotype (30):
- ain1 (alpha-actinin): ain1+ (wild_type, Overexpression, microscopy) PMID:11294907
- alp14 (microtubule polymerase alp14): alp14delta (deletion, microscopy) PMID:25210736
- ark1 (aurora kinase): ark1-T8 (unknown, Not assayed or wild type, microscopy) PMID:25356547; ark1-T11 (unknown, Not assayed or wild type, microscopy) PMID:25356547
- bgs4 (cell wall and secondary septum 1,6 branched 1,3-beta-glucan synthase catalytic subunit Bgs4): bgs4+ (wild_type, Knockdown, microscopy) PMID:24165938; cwg1-2 (unknown, Not assayed or wild type, microscopy) PMID:24165938; cwg1-1 (unknown, Not assayed or wild type, microscopy) PMID:24165938
- clp1 (Cdc14 family protein phosphatase Clp1): clp1delta (deletion, microscopy) PMID:25356547
- did4 (ESCRT-III subunit protein DID4): did4delta (deletion, microscopy) PMID:25356547
- fas2 (fatty acid synthase alpha subunit Fas2): fas2-H518 (amino_acid_mutation, Not assayed or wild type, microscopy) PMID:8769419
- fkh2 (DNA-binding forkhead transcription factor Fkh2): fkh2delta (deletion, microscopy) PMID:15509866
- mal3 (microtubule-binding protein Mal3): mal3delta (deletion, microscopy) PMID:25210736
- mgr2 (protein Mgr2): mgr2delta (deletion, microscopy) PMID:25210736
- mid1 (anillin-related medial ring protein Mid1): mid1-(1-800) (partial_amino_acid_deletion, Not assayed or wild type, microscopy) PMID:22427686; mid1-(1-100)-(401-800) (partial_amino_acid_deletion, Not assayed or wild type, microscopy) PMID:22427686; mid1-(1-100)-(401-920) (partial_amino_acid_deletion, Not assayed or wild type, microscopy) PMID:22427686; 17 more
- mpg1 (mannose-1-phosphate guanyltransferase Mpg1): mpg1+ (wild_type, Knockdown, microscopy) PMID:16049679
- mss116 (ATP-dependent RNA helicase Mss116): mss116delta (deletion, microscopy) PMID:25210736
- mto1 (gamma tubulin complex linker Mto1): mto1delta (deletion, microscopy) PMID:25210736
- mto2 (gamma tubulin complex linker Mto2): mto2delta (deletion, microscopy) PMID:25210736
- plo1 (Polo kinase Plo1): plo1-ts35 (unknown, Not assayed or wild type, microscopy) PMID:25356547
- pom1 (DYRK family cell polarity protein kinase Pom1): pom1-1 (unknown, Not assayed or wild type, microscopy) PMID:9573052; pom1delta (deletion, microscopy) PMID:25210736; pom1delta (deletion, microscopy) PMID:9573052
- ria1 (GTPase Ria1): ria1delta (deletion, microscopy) PMID:25210736
- rlc1 (myosin II regulatory light chain Rlc1): rlc1delta (deletion, microscopy) PMID:11069761; rlc1-981 (unknown, Not assayed or wild type, microscopy) PMID:11069761
- rpl3702 (60S ribosomal protein eL37): rpl3702delta (deletion, microscopy) PMID:25210736
- sst4 (ESCRT 0 complex subunit sst4): sst4delta (deletion, microscopy) PMID:25356547
- sst6 (ESCRT I complex subunit Vps23): sst6delta (deletion, microscopy) PMID:25356547
- swc2 (Swr1 complex histone chaperone module subunit Swc2): swc2delta (deletion, microscopy) PMID:25210736
- swr1 (Swr1 complex histone chaperone module subunit, SNF2 family ATP-dependent chromatin remodeller Swr1): swr1delta (deletion, microscopy) PMID:25210736
- tea1 (cell end marker Tea1): tea1delta (deletion, microscopy) PMID:25210736
- tea2 (kinesin family plus-end directed microtubule motor Tea2): tea2delta (deletion, microscopy) PMID:25210736
- tea4 (tip elongation aberrant protein Tea4): tea4delta (deletion, microscopy) PMID:25210736
- tip1 (CLIP170 family protein Tip1): tip1delta (deletion, microscopy) PMID:25210736
- vps4 (AAA family ATPase Vps4): vps4delta (deletion, microscopy) PMID:25356547
- vps71 (Swr1 complex histone chaperone module subunit Vps71): vps71delta (deletion, microscopy) PMID:25210736

Further genes annotated to more specific terms (8):
cdc12, yop1, sid1, erg25, myo1, tts1, pxl1, rtn1
